Organism: Homo sapiens
Source: Enrichr library Rare Diseases AutoRIF Gene Lists
Set type: genes associated with a disease
Resource: https://amp.pharm.mssm.edu/geneshot/

Genes (264):
GAST, MAL, SERPINE2, PTMS, TGFB3, C5, GKN1, CSF3R, LILRB1, KY, CD14, LHB, RPE, LTA, TAFAZZIN, SIRT1, LCN2, CYP2E1, EBP, LEP, AHSP, F8, BNIP3L, POLE, IFNG,
TLR4, MMP9, ERAP1, HBD, PSD, ITGA8, AGTR2, NNT, G6PD, RPS6, ASL, STAM, C7, NOS3, ADAMTS13, MIF, MAK, EGFR, ABCA1, PAH, SDC1, VEGFA, CTRL, LGALS13, HPD,
CD44, SRY, DNMT3A, ICAM1, LEPR, HP, FGR, PALM, INHBE, SRC, EPHX1, DBP, TLR2, THBD, S100B, ACR, FUT4, TREM1, APEX1, CXCL5, APOB, HLA-G, BAD, MSC, OLAH,
CTHRC1, PLAUR, GAN, PCBP2, TTR, GRP, MMP2, MPO, F12, OSCAR, FAU, MKI67, CRP, INHA, GPI, POR, KIN, LGALS3, IL1RN, SIRT3, GAPDH, GKN2, MSN, INA, PIGF,
CPM, HMOX1, SCT, ERBB2, TFPI, ITCH, IK, KIT, ABCB4, STAT3, TNN, VIP, CASP3, EPCAM, UGT1A1, CFH, STAR, CSK, PRL, C3, WWTR1, TANK, CORIN, CD55, CD24,
IL17C, CYP11B2, ERCC2, FGF2, CYP1A1, GNB3, HIF1A, FASLG, NOD2, SIGLEC6, CCL18, HADHA, CYP19A1, PGF, TRIO, ABO, PAM, BCR, CORT, PARVA, RHO, PAEP, FES, AIRE, HSPA1A,
IL1B, PAPPA2, CA2, APOC3, OPTN, FLT1, ADAM12, HADHB, IL6, OTC, CDKN1C, CCN2, ABCG1, RELA, GSTM1, GAL, ICOS, AHSG, TF, YBX1, CFHR3, ABCG2, ERAS, GSTA1, HEYL,
ARC, MPI, MAPK14, HLA-E, CD59, RAC1, FAS, BOK, MYH9, F2, IL10, CPT2, CTNNAL1, SHH, ACVR2A, SIRT4, SRI, CD4, AHR, CST3, BNIP3, TTPA, AVP, RECK, CFI,
PIP, CFB, STOX1, LPL, NAT2, REN, PMCH, HELLS, GSTT1, CEACAM5, EP300, ADO, THBS1, MARS1, COMT, TNF, ALB, PCBP1, PAPPA, NODAL, BAX, PTH, TG, INS, CD34,
APOA1, APC, ANG, IGF1, AFP, FH, MTHFR, GSTP1, GPT, HFE, CAST, RPL7, CCN1, GCM1, FOXP3, C2, CYBA, VWF, SSB, CD40, ACE, TAT, CAD, MCC, S100A8,
INSL4, CD46, SCD, AGA, ERVW-1, LGALS1, TGFB1, PTPRC, CAPS, TLE5, PKD2, PDF, HBA1, KLRC2

Gene set: HELLP syndrome
